# PMC5677954-41536 2017 9 MOESM2 ESM.csv--IRF3 IRF3

Organism: Homo sapiens
Source: Enrichr library Rummagene transcription factors
Set type: gene sets mined from supplementary tables of open-access papers
Resource: https://rummagene.com/

Genes (42):
NFIC, NR0B2, MAPT, LEF1, NCK2, MXD1, LMNA, MMP14, MAP1S, M6PR, NELFB, NFKBIB, MRTFA, MTOR, LIPE, PARP1, PAK1, NTRK1, PEBP4, MAP2K4, LRPAP1, MECOM, LGALS8, MAD1L1, PARP2,
NCK1, ITGA6, MBTPS1, NR1H3, MAP2K7, PIK3CG, PEG3, MNT, NFE2L2, NR4A1, MAP3K8, NPC1, NR1H2, PIAS1, KLF2, MUC1, NLRP3

Study: PMC5677954
